GO term: cyclic nucleotide binding
Species: Rattus norvegicus
Database: Gene Ontology annotations
Description: Binding to a cyclic nucleotide, a nucleotide in which the phosphate group is in diester linkage to two positions on the sugar residue.
Identifier: GO:0030551
Parent terms: is a nucleotide binding
Child terms with annotated genes: cAMP binding (22); cGMP binding (12); cyclic-di-GMP binding (1); cyclic GMP-AMP binding (2)
Aspect: molecular function
Evidence codes: IDA direct assay; ISO sequence orthology; ISS sequence or structural similarity

Genes annotated directly (2):
- Cnp (2',3'-cyclic nucleotide 3' phosphodiesterase): enables, IDA PMID:19357238
- Fkbp1b (FKBP prolyl isomerase 1B): enables, IDA PMID:9013543

Shown not to apply (1):
- Kcnh1 (potassium voltage-gated channel subfamily H member 1): enables, ISS; ISO

Further genes annotated to more specific terms (33):
Cnbd2, Cnga1, Cnga2, Cnga3, Cnga4, Cngb1, Cngb3, Hcn1, Nme3, Pde10a, Pde11a, Pde1c, Pde2a, Pde4a, Pde4b, Pde4d, Pde5a, Pde6g, Pde6h, Popdc1, Popdc2, Popdc3, Prkar1a, Prkar1b, Prkar2a,
Prkar2b, Prkg1, Rapgef2, Rapgef3, Rapgef4, Rapgefl1, Slc19a1, Sting1
